ectopic pituitary gland
Mus musculus, Mouse Genome Informatics, Mammalian Phenotype annotations of single-gene genotypes

a pituitary gland located outside of its normal position

Identifier: MP:0013356
Synonyms: ectopic hypophysis; ectopic pituitary tissue
Parent terms: is a abnormal pituitary gland morphology

Genes whose perturbation gives this phenotype (1):
- Hesx1 (homeobox gene expressed in ES cells): Hesx1<tm2Jpmb>/Hesx1<tm2Jpmb> PMID:19093031; Hesx1<tm3Jpmb>/Hesx1<tm3Jpmb> PMID:19093031
